GO term: cardiac muscle cell contraction
Species: Canis lupus familiaris
Database: Gene Ontology annotations
Description: The actin filament-based process in which cytoplasmic actin filaments slide past one another resulting in contraction of a cardiac muscle cell.
Identifier: GO:0086003
Parent terms: is a actin-mediated cell contraction; part of cardiac muscle contraction
Child terms with annotated genes: cardiac muscle cell action potential involved in contraction (22)
Aspect: biological process
Evidence codes: IEA electronic annotation

Genes annotated directly (1):
- TNNC1 (troponin C1, slow skeletal and cardiac type): involved in, IEA

Further genes annotated to more specific terms (22):
A0A8I3MQN7 A0A8I3P4I4 A0A8I3PYI8 CACNA1D CACNA2D1 CACNB2 DLG1 KCNA5 KCNE2 KCNE3 KCNE5 KCNH2 KCNJ8 KCNQ1 PKP2 SCN10A SCN1A SCN1B SCN2B SCN3B SCN5A SNTA1
